# KIF4B

Organism: Homo sapiens
Source: Harmonizome dataset Pathway Commons Protein-Protein Interactions
Set type: interacting protein
Association: protein-protein associations from low-throughput or high-throughput protein-protein interaction data
Measurement: association by data aggregation

kinesin family member 4B.  (NCBI Entrez Gene Database, 285643)

Genes (13):
HLA-DPA1, HLA-DPB1, HLA-DQA1, HLA-DQA2, HLA-DQB1, HLA-DQB2, HLA-DRA, HLA-DRB1, HLA-DRB3, HLA-DRB4, HLA-DRB5, SUMO2, UBC

Link: http://www.ncbi.nlm.nih.gov/gene/285643
